Disease: Null Cell Pituitary Gland Adenoma
Species: Homo sapiens
Database: DisGeNET, all sources
UMLS: C1709286
Class: Neoplastic Process

Score below 0.1, mostly text-mined (9):
PRL, FOXL2, CHGA, CHGB, ESR1, FOLR1, GH1, POMC, ESM1
